# negative regulation of cell-matrix adhesion

Organism: Mus musculus
Source: Gene Ontology annotations
Aspect: biological process
Evidence codes: IBA biological aspect of ancestor; IEA electronic annotation; IGI genetic interaction; IMP mutant phenotype; ISO sequence orthology; ISS sequence or structural similarity

Any process that stops, prevents, or reduces the rate or extent of cell adhesion to the extracellular matrix.

Genes annotated directly (14):
- Adam15 (ADAM metallopeptidase domain 15): involved in, ISO
- Bcl6 (B cell leukemia/lymphoma 6): acts upstream of or within, IMP (negatively regulates cell-matrix adhesion) PMID:15860730
- Cdkn2a (cyclin dependent kinase inhibitor 2A): involved in, ISO; IEA
- Enpp2 (ectonucleotide pyrophosphatase/phosphodiesterase 2): involved in, ISO
- Gdpd2 (glycerophosphodiester phosphodiesterase domain containing 2): involved in, ISS; IEA; ISO
- Muc4 (mucin 4): involved in, ISO
- Myoc (myocilin): involved in, ISS; IEA; ISO
- Nexmif (neurite extension and migration factor): involved in, IBA; ISO; IEA
- Nf1 (neurofibromin 1): acts upstream of or within, IGI with Csf1 PMID:17053831; IGI with Pik3r1 PMID:17053831
- Pik3r1 (phosphoinositide-3-kinase regulatory subunit 1): acts upstream of or within, IGI with Nf1 PMID:17053831
- Plet1 (placenta expressed transcript 1): involved in, IMP PMID:20130590; IBA
- Postn (periostin, osteoblast specific factor): involved in, ISO; IEA
- Sema3e (sema domain, immunoglobulin domain (Ig), short basic domain, secreted, (semaphorin) 3E): involved in, IMP PMID:20385769
- Thbs1 (thrombospondin 1): acts upstream of or within, ISO PMID:16150726 | involved in, ISO

Genes annotated directly: involved in, IEA; ISO (6):
- Ajap1 (adherens junction associated protein 1)
- Rasa1 (RAS p21 protein activator 1)
- Acer2 (alkaline ceramidase 2)
- Cask (calcium/calmodulin dependent serine protein kinase)
- Jag1 (jagged 1)
- Hoxa7 (homeobox A7)

Further genes annotated to more specific terms (23):
- Dmtn (dematin actin binding protein)
- Capn2 (calpain 2)
- Itgb1bp1 (integrin beta 1 binding protein 1)
- Rnf7l (ring finger protein 7 like)
- Mmp14 (matrix metallopeptidase 14 (membrane-inserted))
- Arhgap6 (Rho GTPase activating protein 6)
- Mmp12 (matrix metallopeptidase 12)
- Coro1c (coronin, actin binding protein 1C)
- Rab40c (Rab40C, member RAS oncogene family)
- Dusp22 (dual specificity phosphatase 22)
- Cul5 (cullin 5)
- Pten (phosphatase and tensin homolog)
- Acvrl1 (activin A receptor, type II-like 1)
- Src (src proto-oncogene, non-receptor tyrosine kinase)
- Phldb2 (pleckstrin homology like domain, family B, member 2)
- Serpine1 (serine (or cysteine) peptidase inhibitor, clade E, member 1)
- Clasp2 (CLIP associating protein 2)
- Apod (apolipoprotein D)
- Rcc2 (regulator of chromosome condensation 2)
- Dlc1 (deleted in liver cancer 1)
- Fam107a (family with sequence similarity 107, member A)
- Lrp1 (low density lipoprotein receptor-related protein 1)
- Rnf7 (ring finger protein 7)

Identifier: GO:0001953
Synonyms: down regulation of cell-matrix adhesion; down-regulation of cell-matrix adhesion; downregulation of cell-matrix adhesion
Parent terms: is a regulation of cell-matrix adhesion; is a negative regulation of cell-substrate adhesion
Regulates: negatively regulates cell-matrix adhesion
Child terms with annotated genes: negative regulation of focal adhesion assembly (21); negative regulation of endothelial cell-matrix adhesion (1); negative regulation of smooth muscle cell-matrix adhesion (2)
